Organism: Homo sapiens
Source: Rat Genome Database disease ontology annotations
Evidence codes: EXP inferred from experiment; IAGP association of genotype and phenotype; IEP expression pattern; IMP mutant phenotype; ISS sequence or structural similarity

Genes annotated directly (139):
- CHD7 (chromodomain helicase DNA binding protein 7): IAGP from ClinVar PMID:16400610; IAGP from ClinVar PMID:18505430
- SLC35A2 (solute carrier family 35 member A2): IAGP from ClinVar PMID:25741868
- KCNA1 (potassium voltage-gated channel subfamily A member 1): IAGP from ClinVar PMID:23349320
- EBF3 (EBF transcription factor 3): IAGP from ClinVar PMID:25741868
- SH3BP4 (SH3 domain binding protein 4): IAGP from ClinVar PMID:25741868
- DNAH11 (dynein axonemal heavy chain 11): IAGP from ClinVar PMID:25741868
- KMT2A (lysine methyltransferase 2A): IAGP from ClinVar; IAGP from ClinVar PMID:25741868
- ZNF469 (zinc finger protein 469): IAGP from ClinVar PMID:25741868
- ZC4H2 (zinc finger C4H2-type containing): IAGP from ClinVar PMID:23623388
- GRIA3 (glutamate ionotropic receptor AMPA type subunit 3): IAGP from ClinVar PMID:20716669
- NEXMIF (neurite extension and migration factor): IAGP from ClinVar; IAGP from ClinVar PMID:25741868
- ASXL1 (ASXL transcriptional regulator 1): IAGP from ClinVar PMID:25741868
- MPO (myeloperoxidase): IAGP from ClinVar PMID:15108282
- PACS1 (phosphofurin acidic cluster sorting protein 1): IAGP from ClinVar PMID:25741868
- CDKL2 (cyclin dependent kinase like 2): IAGP from ClinVar PMID:25741868
- PIK3CA (phosphatidylinositol-4,5-bisphosphate 3-kinase catalytic subunit alpha): IAGP from ClinVar PMID:25741868
- ATN1 (atrophin 1): IAGP from ClinVar PMID:30827498
- DYNC2I1 (dynein 2 intermediate chain 1): IAGP from ClinVar PMID:25741868
- CITED2 (Cbp/p300 interacting transactivator with ED-rich tail 2): IAGP from ClinVar PMID:25741868
- PTPN11 (protein tyrosine phosphatase non-receptor type 11): IAGP from ClinVar PMID:11992261
- MEGF10 (multiple EGF like domains 10): IAGP from ClinVar PMID:25741868
- ABAT (4-aminobutyrate aminotransferase): EXP from CTD PMID:21552517
- POLR3A (RNA polymerase III subunit A): IAGP from ClinVar PMID:25741868
- PURA (purine rich element binding protein A): IAGP from ClinVar; IAGP from ClinVar PMID:25741868
- RPS6KA3 (ribosomal protein S6 kinase A3): IAGP from ClinVar PMID:25741868
- TBCK (TBC1 domain containing kinase): IAGP from ClinVar PMID:25741868
- ALG1 (ALG1 chitobiosyldiphosphodolichol beta-mannosyltransferase): IAGP from ClinVar PMID:17576681; IAGP from ClinVar PMID:25741868
- SPOP (speckle type BTB/POZ protein): IAGP from ClinVar PMID:25741868
- ALG8 (ALG8 alpha-1,3-glucosyltransferase): IAGP from ClinVar PMID:23806237
- STXBP1 (syntaxin binding protein 1): IAGP from ClinVar; IAGP from ClinVar PMID:18414213; IAGP from ClinVar PMID:20887364; 2 more
- ATP1A3 (ATPase Na+/K+ transporting subunit alpha 3): IAGP from ClinVar; IAGP from ClinVar PMID:25741868
- FOXG1 (forkhead box G1): IAGP from ClinVar PMID:19578037
- UPF3B (UPF3B regulator of nonsense mediated mRNA decay): IAGP from ClinVar PMID:16199547
- CACNA1A (calcium voltage-gated channel subunit alpha1 A): IAGP from ClinVar PMID:26467025
- HTRA1 (HtrA serine peptidase 1): IAGP from ClinVar PMID:25741868
- RAC1 (Rac family small GTPase 1): IAGP from ClinVar PMID:25741868
- AFG3L2 (AFG3 like matrix AAA peptidase subunit 2): IAGP from ClinVar PMID:20725928
- NMNAT1 (nicotinamide nucleotide adenylyltransferase 1): IAGP from ClinVar PMID:20301475
- SCN2A (sodium voltage-gated channel alpha subunit 2): IAGP from ClinVar; IAGP from ClinVar PMID:12620097; IAGP from ClinVar PMID:23662938; 3 more
- WDR44 (WD repeat domain 44): IAGP from ClinVar PMID:25741868
- FRRS1L (ferric chelate reductase 1 like): IAGP from ClinVar PMID:23056405
- C3 (complement C3): IAGP from ClinVar PMID:25741868
- TAC1 (tachykinin precursor 1): EXP from CTD PMID:20616304
- MTFMT (mitochondrial methionyl-tRNA formyltransferase): IAGP from ClinVar PMID:21907147
- AP4S1 (adaptor related protein complex 4 subunit sigma 1): IAGP from ClinVar PMID:28492532
- ABL1 (ABL proto-oncogene 1, non-receptor tyrosine kinase): IAGP from ClinVar PMID:25741868
- HIVEP2 (HIVEP zinc finger 2): IAGP from ClinVar PMID:28492532
- PMP22 (peripheral myelin protein 22): IAGP from ClinVar PMID:10399754
- BRAF (B-Raf proto-oncogene, serine/threonine kinase): IAGP from ClinVar PMID:17551924
- CLDN5 (claudin 5): IAGP from ClinVar PMID:25741868
- PPRC1 (PPARG related coactivator 1): IAGP from ClinVar PMID:25741868
- MBTPS2 (membrane bound transcription factor peptidase, site 2): IAGP from ClinVar PMID:28492532
- ACTL6A (actin like 6A): IAGP from ClinVar PMID:25741868
- PLA2G2A (phospholipase A2 group IIA): IMP PMID:19672667
- KCNQ3 (potassium voltage-gated channel subfamily Q member 3): IAGP from ClinVar PMID:28492532
- SMC1A (structural maintenance of chromosomes 1A): IAGP from ClinVar PMID:17273969; IAGP from ClinVar PMID:20635401
- SLC6A8 (solute carrier family 6 member 8): IAGP from ClinVar PMID:15154114
- ARMC9 (armadillo repeat containing 9): IAGP from ClinVar PMID:25741868
- NGLY1 (N-glycanase 1): IAGP from ClinVar PMID:25741868
- NPC1 (NPC intracellular cholesterol transporter 1): IAGP from ClinVar PMID:28492532
- GCK (glucokinase): IAGP from ClinVar PMID:19790256
- POGZ (pogo transposable element derived with ZNF domain): IAGP from ClinVar PMID:25533962
- SMARCA4 (SWI/SNF related BAF chromatin remodeling complex subunit ATPase 4): IAGP from ClinVar PMID:25741868
- HNRNPK (heterogeneous nuclear ribonucleoprotein K): IAGP from ClinVar PMID:25741868
- CHRNB2 (cholinergic receptor nicotinic beta 2 subunit): IAGP from ClinVar PMID:28492532
- EFEMP1 (EGF-like fibulin extracellular matrix protein 1): IAGP from ClinVar PMID:28492532
- RBBP5 (RB binding protein 5, histone lysine methyltransferase complex subunit): IAGP from ClinVar PMID:25741868
- CBL (Cbl proto-oncogene): IAGP from ClinVar PMID:24033266
- GCH1 (GTP cyclohydrolase 1): IAGP from ClinVar PMID:23660475
- CHAMP1 (chromosome alignment maintaining phosphoprotein 1): IAGP from ClinVar; IAGP from ClinVar PMID:25741868
- ERF (ETS2 repressor factor): IAGP from ClinVar PMID:25741868
- PPFIA3 (PPFI scaffold protein A3): IAGP from ClinVar PMID:25741868
- LAMA1 (laminin subunit alpha 1): IAGP from ClinVar PMID:25741868
- GNB2 (G protein subunit beta 2): IAGP from ClinVar PMID:25741868
- RAC3 (Rac family small GTPase 3): IAGP from ClinVar PMID:25741868
- PTGS2 (prostaglandin-endoperoxide synthase 2): EXP from CTD PMID:21451212
- NEB (nebulin): IAGP from ClinVar PMID:25741868
- CCL26 (C-C motif chemokine ligand 26): IEP PMID:17900656
- KCNH1 (potassium voltage-gated channel subfamily H member 1): IAGP from ClinVar PMID:25741868
- SDHD (succinate dehydrogenase complex subunit D): IAGP from ClinVar PMID:25741868
- METTL23 (methyltransferase 23, arginine): IAGP from ClinVar; IAGP from ClinVar PMID:25741868
- KCNQ2 (potassium voltage-gated channel subfamily Q member 2): IAGP from ClinVar PMID:12742592
- FOXP1 (forkhead box P1): IAGP from ClinVar PMID:28492532; IAGP from ClinVar PMID:34109629
- TBCD (tubulin folding cofactor D): IAGP from ClinVar PMID:25741868
- GATAD2B (GATA zinc finger domain containing 2B): IAGP from ClinVar; IAGP from ClinVar PMID:25741868
- DNMT3A (DNA methyltransferase 3 alpha): IAGP from ClinVar PMID:28492532
- PHIP (PHIP subunit of CUL4-Ring ligase complex): IAGP from ClinVar PMID:25741868
- CACNA1E (calcium voltage-gated channel subunit alpha1 E): IAGP from ClinVar PMID:17660294; IAGP from ClinVar PMID:25741868
- SPTBN4 (spectrin beta, non-erythrocytic 4): IAGP from ClinVar PMID:28540413
- HADHB (hydroxyacyl-CoA dehydrogenase trifunctional multienzyme complex subunit beta): IAGP from ClinVar PMID:25741868
- CXCL8 (C-X-C motif chemokine ligand 8): EXP from CTD PMID:18193101
- CHD4 (chromodomain helicase DNA binding protein 4): IAGP from ClinVar PMID:25741868
- SLC20A2 (solute carrier family 20 member 2): IAGP from ClinVar PMID:25741868
- TLR2 (toll like receptor 2): IEP PMID:21426732
- HDAC8 (histone deacetylase 8): IAGP from ClinVar PMID:20301283
- SLC12A2 (solute carrier family 12 member 2): IAGP from ClinVar PMID:25741868
- YPEL3 (yippee like 3): IAGP from ClinVar PMID:25741868
- ANKRD11 (ankyrin repeat domain 11): IAGP from ClinVar; IAGP from ClinVar PMID:17576681
- PGAP3 (post-GPI attachment to proteins phospholipase 3): IAGP from ClinVar PMID:25741868
- RAD21 (RAD21 cohesin complex component): IAGP from ClinVar PMID:25741868
- NALCN (sodium leak channel, non-selective): IAGP from ClinVar PMID:25683120
- TGFB2 (transforming growth factor beta 2): IAGP from ClinVar PMID:25046559
- MIPEP (mitochondrial intermediate peptidase): IAGP from ClinVar PMID:25741868
- KRAS (KRas proto-oncogene, GTPase): IAGP from ClinVar PMID:25741868
- DNASE1L3 (deoxyribonuclease 1L3): IAGP from ClinVar PMID:25741868
- MYO6 (myosin VI): IAGP from ClinVar PMID:28492532
- ALPL (alkaline phosphatase, biomineralization associated): IAGP from ClinVar PMID:25741868
- COL1A2 (collagen type I alpha 2 chain): IAGP from ClinVar PMID:16705691; IAGP from ClinVar PMID:25741868
- TUBA1A (tubulin alpha 1a): IAGP from ClinVar PMID:20466733
- HCFC1 (host cell factor C1): IAGP from ClinVar PMID:28492532
- NOTCH2 (notch receptor 2): IAGP from ClinVar PMID:25741868
- SNAP25 (synaptosome associated protein 25): IAGP from ClinVar PMID:25741868
- PLAA (phospholipase A2 activating protein): IAGP from ClinVar PMID:16199547
- KAT6A (lysine acetyltransferase 6A): IAGP from ClinVar PMID:17374998
- GRIN2B (glutamate ionotropic receptor NMDA type subunit 2B): IAGP from ClinVar; IAGP from ClinVar PMID:25741868
- TP63 (tumor protein p63): ISS from MouseDO
- NONO (non-POU domain containing octamer binding): IAGP from ClinVar PMID:25741868
- SFTPC (surfactant protein C): IAGP from ClinVar PMID:11893657
- GRIN1 (glutamate ionotropic receptor NMDA type subunit 1): IAGP from ClinVar PMID:25741868
- OGT (O-linked N-acetylglucosamine (GlcNAc) transferase): IAGP from ClinVar PMID:12724313
- GRIN2A (glutamate ionotropic receptor NMDA type subunit 2A): IAGP from ClinVar PMID:25741868
- PEPD (peptidase D): IAGP from ClinVar PMID:28492532
- PCGF2 (polycomb group ring finger 2): IAGP from ClinVar PMID:25533962
- MKS1 (MKS transition zone complex subunit 1): IAGP from ClinVar PMID:16415886
- TCF4 (transcription factor 4): IAGP from ClinVar; IAGP from ClinVar PMID:16199547
- MADD (MAP kinase activating death domain): IAGP from ClinVar PMID:25741868
- FGD1 (FYVE, RhoGEF and PH domain containing 1): IAGP from ClinVar PMID:11093277
- MTOR (mechanistic target of rapamycin kinase): IAGP from ClinVar; IAGP from ClinVar PMID:25741868
- UGP2 (UDP-glucose pyrophosphorylase 2): IAGP from ClinVar PMID:25741868
- DEAF1 (DEAF1 transcription factor): IAGP from ClinVar PMID:25741868
- KAT6B (lysine acetyltransferase 6B): IAGP from ClinVar PMID:28492532
- NF1 (neurofibromin 1): IAGP from ClinVar PMID:10712197; IAGP from ClinVar PMID:11292340
- COL5A1 (collagen type V alpha 1 chain): IAGP from ClinVar PMID:25741868
- ABCC9 (ATP binding cassette subfamily C member 9): IAGP from ClinVar PMID:22608503
- DNM1L (dynamin 1L): IAGP from ClinVar PMID:20696759
- PLA2G6 (phospholipase A2 group VI): IAGP from ClinVar PMID:19138334
- ASXL3 (ASXL transcriptional regulator 3): IAGP from ClinVar; IAGP from ClinVar PMID:25741868
- ERCC4 (ERCC excision repair 4, endonuclease catalytic subunit): IAGP from ClinVar PMID:17183314; IAGP from ClinVar PMID:25741868
- DDX3X (DEAD-box helicase 3 X-linked): IAGP from ClinVar; IAGP from ClinVar PMID:22722829; IAGP from ClinVar PMID:25741868

Genes annotated directly: IAGP from ClinVar (38):
AFF2, ARID1A, ARID1B, BRPF1, BRWD3, CLCN4, COL1A1, CREBBP, CSNK2A1, CTCF, DHX9, DSCAM, DYRK1A, EFTUD2, EIF2S3, EIF5A, FRMPD4, GDI1, IL1RAPL1, KDM5B, LAS1L, MAPK8IP3, MYO15A, NFASC, NPR2,
NSD2, PQBP1, RAI1, RPH3A, SCN8A, SHANK3, SLC16A2, SLC18A2, TAF1, TGDS, WDR81, ZBTB18, ZBTB20

Further genes annotated to more specific terms (2):
RFC1, PTGER2

Disease: gastroesophageal reflux disease
Retrograde flow of gastric juice (GASTRIC ACID) and/or duodenal contents (BILE ACIDS; PANCREATIC JUICE) into the distal ESOPHAGUS, commonly due to incompetence of the LOWER ESOPHAGEAL SPHINCTER.
Identifier: DOID:8534
Synonyms: acid reflux; Esophageal Reflux; gastresophageal reflux; Gastric Acid Reflux; Gastric Acid Reflux Disease; Gastro Esophageal Reflux
Parent terms: is a dyskinesia of esophagus
Child terms with annotated genes: cerebellar ataxia, neuropathy, and vestibular areflexia syndrome (1); Esophageal Ulcer (1)
